Organism: Homo sapiens
Source: ChIP-Atlas target genes
Method: ChIP-seq peaks within 5 kb of the transcription start site, averaged over public experiments; at most 1,000 genes are listed

Genes ranked by mean peak score (1000):
LOC102724652, CRYAA, GTPBP6, COL23A1, FRG2C, CNOT3, CD300LG, BRWD1, TSC1, MTRNR2L1, GFI1B, IBA57, POLR2J3, PLD6, UCKL1, DUX4, CCDC200, GOLGA3, LRP6, ESPNL, STX16, SETD1A, CASC3, ASMTL, TTC4,
PPP5D1P, CALM3, ZBTB45, WASHC2A, TCF3, C1QTNF12, PRMT2, MRPL55, UBE2B, CDKL3, CA5B, KDM6B, IQCH, AAGAB, TMEM242, PAK4, UBE2Q1, SCGB3A1, NDUFS7, TMEM222, C17orf75, MAP2K2, PSMC4, USP17L22, USP17L20,
ADAMTS10, GPR148, EDC4, USP30, WASHC2C, FRA10AC1, CPPED1, ZMPSTE24, CCDC97, SMARCD2, NOP16, HIGD2A, GTF2H4, CCNI, NUF2, NME1-NME2, NME1, IPO4, NDUFS3, KBTBD4, LOC101927572, HEXIM2, ALKBH6, METTL9, GTPBP3,
CFAP20, ANO8, TBC1D13, NCBP3, REXO4, ADAMTS13, GUK1, RPS7, SLC24A1, INTS14, TJP3, DSTYK, DPY19L4, ZNF302, SNRPD3, GUCD1, LRFN3, HEXIM1, SEC13, DENR, SRCAP, LOC730183, RAB11A, POLR2J2, SMG7,
KCTD5, PUF60, POLG, TMEM52, CALML6, NMNAT1, MYO9B, LZIC, HAUS8, PRDX1, NOTCH2NLC, AURKAIP1, PHF23, GABARAP, TRIP4, TATDN3, NSL1, STAT6, BRPF1, TRDMT1, STAT3, RBM42, TIMM22, FBXO27, DCP1A,
AGK, PRRG2, NOSIP, DPP9, TNPO3, CEACAM5, PEX3, ADAT2, SH2D3C, MCOLN1, RPS19, UBE3B, RPEL1, NOXA1, HMG20B, GID4, ATPAF2, HSPE1-MOB4, HSPE1, HSPD1, DTD1, STX18, MCF2L, WDR11, WWOX,
RITA1, DDX54, NOTCH2NLB, CATSPERG, TEAD2, PSMF1, DKKL1, MED23, EFNB3, MEGF8, KCND3, FAM240C, IFNAR1, GET4, DMAP1, SCAPER, PINX1, ERLIN2, RBM28, NOL12, KCTD9, CDCA2, ZNF76, FBXO31, SF3A3,
ARHGAP28, AJUBA, ITGB3BP, EFCAB7, USPL1, HMGB1, TIPIN, RAB4B, MIA, VDAC2, MRPL39, ZNF581, ZNF580, CCDC106, DHDDS, NOVA2, CCNG2, BPHL, CASZ1, ZER1, PKM, PAFAH2, LSR, UBE2I, TEFM,
CNDP2, CIAO3, FCMR, COA6, KMT2A, MAST1, ICE1, PCBP2, WBP1, INO80B, SYT7, RFC5, TTBK2, RFXANK, PAF1, EIF2D, BORCS8, KDSR, BRD3OS, ATG101, GOLGA5, RBM8A, KMT2D, CDK12, TYROBP,
SELENOH, NFKBID, HCST, INTS12, GSTCD, ZNF529, ZNF382, NRL, NOTCH2NLA, DCAF11, CDIPT, SLC38A12, NAT9, ARL6IP4, FBXW8, ZNF391, C13orf46, PEMT, DCAF10, ZSCAN32, ZNF839, ZNF174, FRG2, TEDC1, DBNDD1,
CRIP1, ZNF524, NUMBL, FIZ1, ARIH1, GNAL, ZNF408, DENND4A, ARHGAP1, PSMG1, ATAD2, TXNL4A, RBFA, MRPL40, HIRA, TBC1D30, SUPT5H, SFSWAP, GNS, EIF1AD, BANF1, KRT8, ZNF335, CNIH3, ZMYM6,
DHX40, ZNF233, SLC25A53, RBSN, NOTCH2, MAN2C1, DNAH2, TRAPPC9, ADAM15, BAG6, APOM, TFPT, PRPF31, KANSL3, FER1L5, YJU2, SPTBN4, CDK5RAP3, BLVRB, GARIN5A, EMC10, FOXI2, MRPL21, LTBP4, IGHMBP2,
MRPL44, GTF2H2C_2, GTF2H2C, RPS15, NOL7, TSLIG3C, APLP1, NLE1, MARCHF9, DPP8, CDK4, EXOC2, AVPI1, TIMM50, PPP1R37, CYP4F11, ZNF383, WNT7B, VAC14, WTAP, SOD2, MTF2, HPS5, GTF2H1, SLC35E2B,
TOP3B, SPOCD1, MSRB2, ATP9B, LGR6, SRP9, PEPD, LTA4H, ZSCAN22, RBBP5, ZNF850, NR1H2, NBPF1, HDAC1, SLX9, ADCK5, ZNF571, ZNF540, TSN, NSFL1C, KDM5C, EOLA2, DCP1B, RAB43, DRG2,
TVP23B, POLR3E, ZNF565, ZNF146, CERS5, PDE4A, FUS, ANAPC5, MRPL48, HACL2, TEKT2, NR1H3, ADPRS, ACP2, BCAT2, POR, ELAVL3, DYRK1B, PHF5A, ACO2, ATP5MC2, NCAM1, FOXJ3, TLR5, GTF2H2,
SPOP, SPATA25, PRMT5, NEURL2, CTSA, UBB, ETS2, SSBP1, PPIP5K2, PISD, GIN1, ZNF790, ZNF345, SNRPE, HSP90AB1, DISC1, METTL26, EXD2, ASB6, SELENOW, GNB2, RAVER1, SERTAD3, EXO1, VPS28,
LOC102724594, U2AF1, TEX19, CFAP298-TCP10L, CFAP298, ANKFY1, RMND1, PYCR2, PSENEN, DCPH1, XKR6, NOL11, ITPKC, COQ8B, SPRING1, SMURF1, SLC39A4, SLC37A1, RSPH1, RNFT2, DIAPH1, CPSF1, SH2D6, PRR19, PAFAH1B3,
CAPG, CALCOCO1, SEMA6A, E4F1, MARCHF8, TMEM18, STXBP4, FBH1, COX11, ANKRD16, RSRP1, ALG10B, CEP170B, ARHGEF1, TRMO, PCIF1, CD248, AP3M1, ADK, RTTN, RABL2B, ETV2, COX6B1, PIK3R3, LTN1,
ZNHIT3, TBCB, POLR2I, OVOL3, ARF3, CNOT6, KCNAB3, CNTROB, WDR62, TMEM259, THAP8, THAP4, MRPL4, FEM1B, FAM234A, CNN2, ZNF223, PPP6R1, PDE4C, GSTA4, YARS1, S100PBP, ECH1, SVOP, ADARB1,
SNRPB, RET, MRPL58, CLMN, ZNF829, ZNF568, ZNF566, RPL5, PDXDC1, SCGB1C1, RASGRF1, PLEC, PCID2, MBTPS2, LYPD5, CUL4A, ZNG1E, ZNG1C, B3GALNT2, STAP2, PUS10, PEX13, LYPD3, EIF2B3, CCDC88A,
UQCC6, VPS9D1, CCNL1, TRMU, STMN3, SMG8, RTEL1, POLR3D, GCLC, CNNM2, ANKRD40, NFYC, HAGH, FAHD1, ARRB1, ZNF229, MRPS15, FAAP24, CEP89, WASF2, UPK3BL1, SMDT1, IGSF9, AP1G1, ECE1,
ATP5MJ, PSMD8, PODNL1, DCAF15, COG6, ZNF292, VAV1, SH2D3A, METTL1, ERGIC3, EEF1AKMT3, CYP27B1, VPS26C, PRDM8, ZNF624, WBP1L, TOR1AIP2, TOR1AIP1, MYLIP, GPR137, DDX46, TARDBP, PRPSAP1, PAIP2, NOP53,
SLC26A8, MAPK14, ARHGAP45, MIS18A, ZBTB40, INKA2, DDX20, ITSN1, HAX1, FBXL19, CRYZL1, BLOC1S2, STK11IP, POLR3G, MBLAC2, HEBP1, UBC, PRRT4, RAB8A, PAXBP1, NPDC1, LUC7L2, IKZF5, ENTPD2, ACADSB,
TSNAX, TRIP6, SETD4, DNAH14, BRF2, ZNF3, TOR1B, SUGCT, PDE8A, MPLKIP, CCAR2, C8orf58, VAMP4, MKRN2OS, MKRN2, KMT5B, INO80C, COPS4, ZNF260, UBFD1, SPRED3, NEURL4, GGN, EARS2, RALGDS,
PIP4K2B, COG2, YBEY, TADA1, MCM3AP, LRRC37A3, DNAJC18, KLHL20, CACTIN, AP1S1, UTP3, TRIM37, SUPT7L, SLC4A1AP, SIRT6, RIC8B, PLD3, CDK5RAP1, C19orf47, C18orf21, AP3S2, ANKRD24, ZNF77, TEX46, PGLS,
LIN37, KDM1A, EGLN2, B9D1, TRUB2, JOSD2, COQ4, ASPDH, ARHGAP4, FAM53C, CDC25C, HAUS5, CDC42EP4, SRP68, PTER, POLD2, MAPK8IP3, ITGB1BP1, GALR2, FZD1, DHX34, CPSF3, AATF, PRR36, ICE2,
COX20, CALM2, ASCC1, ANAPC16, TMEM240, CHD8, USP36, TCAF2, OTUB2, NR4A1, MFSD12, CSNK1D, ASAH1, VWA7, SPECC1, POLDIP3, MUC1, GPATCH1, SLC35B1, MED20, JPT2, HUNK, BYSL, TMEM250, PNPLA6,
TMEM79, TBCD, SMG5, PIH1D2, NKAPD1, KLHL26, EDC3, DISP3, EEF1A1, IFT56, GTF3C5, FBXO22, BMS1, SPNS1, SMC1A, RIBC1, ZNF296, NUDT15, NRG2, MXI1, MTMR9, GEMIN7, CHID1, NABP1, RPL7A,
NUP155, MED22, EIF4A3, TUBA1C, PITRM1, PDCD2L, DNAJC28, ABCB10, TBL3, RNF187, DVL2, CDIP1, YWHAB, SIRAL2, EMP3, ODAD1, ZNF576, TRMT2A, SNRNP70, RDH5, RANBP1, ITGA7, IRGQ, CHD4, BLOC1S1,
ARID1A, USP32, SECISBP2L, SCAND1, INF2, FYN, CENPN, USP35, UGDH, KCTD21, ZFP28, STMP1, MAP3K10, SH2B1, PHB2, ILF3, UBE2H, DYNLT2, ERMARD, TFRC, CCNC, PELP1, BSDC1, ADGRL1, ZBTB37,
TBC1D22A, NCOA7, LGI4, FXYD1, ZMIZ1, RIMOC1, SNAP47, SERTAD1, PPP1R11, OXSR1, NCOA4, JMJD4, EPB41, STX4, SENP1, RAD54L2, PFKM, C6orf89, WDR36, SMYD5, PROSER3, NUDCD3, HSPB6, SF3B6, NRBF2,
NAA35, FAM228B, ARHGEF18, ZFP82, TOMM22, NHERF2, NUP188, NPW, NADK, DOLK, BTBD10, ZNF555, YWHAQ, SNX8, RUVBL1, MLEC, EEFSEC, VTI1B, PMVK, ARHGAP39, ALAD, ZCWPW1, TRAPPC2, PSD, OFD1,
MEPCE, FCHSD2, FBXL15, DRC8, LUC7L, GPBP1, DPF1, ADPGK, ACADS, TMEM164, ZNF165, SMG9, SLC35A3, SLC35A1, SLC33A1, RPL27, RBL1, NUFIP2, ATP5MF-PTCD1, ATP5MF, ZNF140, VPS13B, ENDOV, CZIB, CCDC134,
ZNF780A, TBC1D17, TAMM41, SLC25A23, RNPS1, LAMP1, CRB3, CIC, AKT1S1, PRXL2B, EPHB1, C16orf46, SRSF10, SAMD4B, VPS33A, TMED1, SGCA, PWP1, OGG1, OGFOD2, FNDC11, ZNG1A, SDHAF1, RAB18, MKLN1,
CSTF2T, TLCD5, SOWAHC, SEPTIN10, MVK, MRPL1, FAAH, CIPC, C1QTNF8, PTTG1IP, FAM117A, C2CD5, SYNGR4, OTUD7B, CNOT4, ATXN7L2, ADGRG1, TUFM, RRN3, PHIP, H4C15, H4C14, FAM156B, FAM156A, ALDOA,
WDR24, TUBB, TSHZ2, RRP1, PARP10, NIPSNAP1, MTFP1, MRPS23, MDC1, FGFR4, CLK3, AFG3L2, ZNF696, TMEM41A, PRKAR1A, LSG1, PPP1R13L, POLR1G, NCOA3, C3, C19orf53, MTRFR, AAR2, ZNF461, ZFPL1,
UBE2D2, CATSPERH, IST1, IFT38, CDCA5, C16orf90, POMT1, PKNOX1, PIP5KL1, LMTK2, ITFG2, EEPD1, EAPP, CORO1C, CALM1, UBAP2L, MDN1, COMMD4, CACUL1, LTAP1, TIGD6, TDP2, RIF1, PTK6, MORC2,
HMGXB3, CBR1, ATF4, ACOT13, WIZ, SHF, PPARD, LOC112694756, KDM3A, CDKN1A, B4GALT3, APC2, TMEM167B, STXBP3, SNRPD1, SNRPA, DNAJB12, ACTMAP, AXL, ZSCAN30, ZNF527, WHR1, INTS2, DXO, CNOT8,
SRSF7, RASA4B, NFKB2, NCSTN, MINDY2, ERBB3, DYNC2I2, COPA, DNAJC21, CPN2, SOX8, PPP2R5C, LMF1, HEXA, DDN, CCDC59, RNF6, RABL6, NFKBIL1, MYH7B, GSS, ATP6V1G2, ZNF791, ZNF490, PLA2G15,
NACA, MINK1, DDX41, YJU2B, UBR7, SLC2A4RG, SCGB1C2, PPIH, POLR3B, PARP2, LIME1, HDGFL2, GON7, TACO1, SLC39A3, SARS2, MRPS12, MPHOSPH10, MCEE, JAGN1, DHRS13, CTR9, CEP192, C10orf143, TXNDC11

Factor: KLF14 (KLF transcription factor 14)
